Gene set: abnormal shape of the radius
Species: Homo sapiens
Database: Harmonizome dataset HPO Gene-Disease Associations
Link: http://compbio.charite.de/hpoweb/showterm?id=HP:0045008
Set type: phenotype
Association: gene-phenotype associations by mapping disease genes to disease phenotypes
Measurement: association by data aggregation

Genes (13):
- B2M (beta-2-microglobulin)
- B3GALT6 (beta-1,3-galactosyltransferase 6)
- COL11A1 (collagen type XI alpha 1 chain)
- FLNA (filamin A)
- FLNB (filamin B)
- GDF5 (growth differentiation factor 5)
- HOXA11 (homeobox A11)
- MMP13 (matrix metallopeptidase 13)
- NPR2 (natriuretic peptide receptor 2)
- P3H1 (prolyl 3-hydroxylase 1)
- PCNT (pericentrin)
- SHOX (SHOX homeobox)
- WNT7A (Wnt family member 7A)
